Ginglymostoma cirratum: curated Gene Ontology annotations
Source: UniProt-GOA
Evidence codes: ISS sequence or structural similarity; NAS non-traceable author statement

extracellular region (cellular component, GO:0005576)
- P83984 (Pancreatic IgW, short secretory form): located in, NAS PMID:15240702
- P83985 (Splenic IgW, short secretory form): located in, NAS PMID:15240702

nucleus (cellular component, GO:0005634)
- rag1 (V(D)J recombination-activating protein 1): located in, ISS

endonuclease activity (molecular function, GO:0004519)
- rag1: enables, ISS

histone binding (molecular function, GO:0042393)
- rag1: enables, ISS

metal ion binding (molecular function, GO:0046872)
- rag1: enables, ISS

protein homodimerization activity (molecular function, GO:0042803)
- rag1: enables, ISS

sequence-specific DNA binding (molecular function, GO:0043565)
- rag1: enables, ISS

ubiquitin-protein transferase activity (molecular function, GO:0004842)
- rag1: enables, ISS

zinc ion binding (molecular function, GO:0008270)
- rag1: enables, ISS

B cell differentiation (biological process, GO:0030183)
- rag1: involved in, ISS

T cell differentiation in thymus (biological process, GO:0033077)
- rag1: involved in, ISS

V(D)J recombination (biological process, GO:0033151)
- rag1: involved in, ISS
